Cell type: Follicular B cell, Spleen
Species: Homo sapiens
Database: CellMarker 2.0
Cell Ontology: CL:0000843
Papers: scRNA-seq assessment of the human lung, spleen, and esophagus tissue stability after cold preservation. Genome biology 2020 (PMID 31892341) | geneBasis: an iterative approach for unsupervised selection of targeted gene panels from scRNA-seq. Genome biology 2021 (PMID 34872616)
Tissue: Spleen
Condition: normal

Marker genes (9):
- IGHD (immunoglobulin heavy constant delta): experiment (PMID 31892341, 34872616)
- FCER2 (Fc epsilon receptor II): experiment (PMID 31892341)
- TCL1A (TCL1 family AKT coactivator A): experiment (PMID 31892341, 34872616)
- CD79B (CD79b molecule): experiment (PMID 34872616)
- CD19 (CD19 molecule): experiment (PMID 34872616)
- YBX3 (Y-box binding protein 3): experiment (PMID 31892341, 34872616)
- CD79A (CD79a molecule): experiment (PMID 34872616)
- MS4A1 (membrane spanning 4-domains A1): experiment (PMID 34872616)
- IL4R (interleukin 4 receptor): experiment (PMID 31892341)
